positive regulation of substrate adhesion-dependent cell spreading
Homo sapiens, Harmonizome dataset GO Biological Process Annotations

Any process that activates or increases the frequency, rate or extent of substrate adhesion-dependent cell spreading. (Gene Ontology, GO_1900026)

Link: http://amigo.geneontology.org/amigo/term/GO:1900026
Set type: biological process
Association: gene-biological process associations from curated gene annotations
Measurement: association by literature curation

Genes (26):
- CDC42 (cell division cycle 42)
- TRIOBP (TRIO and F-actin binding protein)
- RAC3 (Rac family small GTPase 3)
- ARHGEF7 (Rho guanine nucleotide exchange factor 7)
- RREB1 (ras responsive element binding protein 1)
- ARPC2 (actin related protein 2/3 complex subunit 2)
- NET1 (neuroepithelial cell transforming 1)
- LIMS1 (LIM zinc finger domain containing 1)
- C1QBP (complement C1q binding protein)
- BRAF (B-Raf proto-oncogene, serine/threonine kinase)
- MYOC (myocilin)
- DMTN (dematin actin binding protein)
- FGB (fibrinogen beta chain)
- RAC1 (Rac family small GTPase 1)
- FLNA (filamin A)
- OLFM4 (olfactomedin 4)
- CALR (calreticulin)
- FGA (fibrinogen alpha chain)
- FGG (fibrinogen gamma chain)
- APOA1 (apolipoprotein A1)
- CIB1 (calcium and integrin binding 1)
- DAB2 (DAB adaptor protein 2)
- PREX1 (phosphatidylinositol-3,4,5-trisphosphate dependent Rac exchange factor 1)
- MYADM (myeloid associated differentiation marker)
- S100A10 (S100 calcium binding protein A10)
- CARMIL1 (capping protein regulator and myosin 1 linker 1)
